# RDH11

Organism: Homo sapiens
Source: miEAA, miRTarBase mature

microRNAs (113):
- hsa-miR-106a-5p
- hsa-miR-129-5p
- hsa-miR-130a-3p
- hsa-miR-130b-3p
- hsa-miR-1323
- hsa-miR-183-5p
- hsa-miR-193b-5p
- hsa-miR-194-5p
- hsa-miR-196a-5p
- hsa-miR-197-3p
- hsa-miR-19b-3p
- hsa-miR-203b-3p
- hsa-miR-21-5p
- hsa-miR-2115-3p
- hsa-miR-29b-1-5p
- hsa-miR-301a-3p
- hsa-miR-301b-3p
- hsa-miR-3064-3p
- hsa-miR-3128
- hsa-miR-3170
- hsa-miR-3187-3p
- hsa-miR-32-3p
- hsa-miR-337-3p
- hsa-miR-34a-5p
- hsa-miR-34c-5p
- hsa-miR-361-5p
- hsa-miR-3662
- hsa-miR-3663-5p
- hsa-miR-3666
- hsa-miR-375-3p
- hsa-miR-378a-3p
- hsa-miR-378b
- hsa-miR-378c
- hsa-miR-378d
- hsa-miR-378e
- hsa-miR-378f
- hsa-miR-378h
- hsa-miR-378i
- hsa-miR-3973
- hsa-miR-411-5p
- hsa-miR-422a
- hsa-miR-4263
- hsa-miR-4295
- hsa-miR-4318
- hsa-miR-4435
- hsa-miR-449a
- hsa-miR-449b-5p
- hsa-miR-454-3p
- hsa-miR-4638-3p
- hsa-miR-4701-5p
- hsa-miR-4715-3p
- hsa-miR-4716-5p
- hsa-miR-4720-5p
- hsa-miR-4735-5p
- hsa-miR-4775
- hsa-miR-4776-3p
- hsa-miR-4781-3p
- hsa-miR-4799-3p
- hsa-miR-4799-5p
- hsa-miR-514a-5p
- hsa-miR-519a-3p
- hsa-miR-519b-3p
- hsa-miR-519c-3p
- hsa-miR-548a-5p
- hsa-miR-548ab
- hsa-miR-548ad-5p
- hsa-miR-548ae-5p
- hsa-miR-548ak
- hsa-miR-548am-5p
- hsa-miR-548ap-5p
- hsa-miR-548aq-5p
- hsa-miR-548ar-5p
- hsa-miR-548as-5p
- hsa-miR-548au-3p
- hsa-miR-548au-5p
- hsa-miR-548ay-5p
- hsa-miR-548b-5p
- hsa-miR-548bb-5p
- hsa-miR-548c-5p
- hsa-miR-548d-5p
- hsa-miR-548h-5p
- hsa-miR-548i
- hsa-miR-548j-5p
- hsa-miR-548o-3p
- hsa-miR-548o-5p
- hsa-miR-548s
- hsa-miR-548w
- hsa-miR-548y
- hsa-miR-5579-3p
- hsa-miR-5588-5p
- hsa-miR-559
- hsa-miR-576-5p
- hsa-miR-588
- hsa-miR-590-3p
- hsa-miR-590-5p
- hsa-miR-591
- hsa-miR-606
- hsa-miR-6131
- hsa-miR-6134
- hsa-miR-618
- hsa-miR-6742-5p
- hsa-miR-6757-3p
- hsa-miR-6790-3p
- hsa-miR-6821-3p
- hsa-miR-6855-5p
- hsa-miR-6868-5p
- hsa-miR-6882-5p
- hsa-miR-7158-3p
- hsa-miR-7705
- hsa-miR-802
- hsa-miR-888-3p
- hsa-miR-92a-2-5p
- hsa-miR-95-5p
